Organism: Homo sapiens
Source: DoRothEA, low-confidence levels D and E
Confidence scale: A (highest, curated) to E (lowest, predicted from motifs or co-expression)

Confidence E, positive mode of regulation (385):
OC90 PDE4B PRKN YWHAQ BICRAL DTNA BTBD3 TCERG1 KIF20B HIP1R ABT1 CELF1 ZNF331 SUPT16H PRNP CDK2AP1 DNAJB8 DUSP16 IRX4 SORBS2 GFM1 GPATCH2L MID1 ESRRG SPMIP7
COG6 ECPAS AGMO TLK1 TAOK1 MPPED2 CCDC62 SYT10 PCLO WDR37 PANX3 PCDHB12 DKK2 MBNL3 RIOX2 TRIM42 EYA2 USP42 BRINP3 DENND1C ETFA PCDHA5 IGF2 TRIML1 SYCP2L
ZNF473 SPEF2 CEP192 FANCC GSTCD ACP2 PI4KA PDZRN3 ABCB4 PCDHA4 KLHL12 VPS13D ADGRL2 RANBP9 PRTG ADD1 TFIP11 PEPD TFAP2A CYP20A1 TP53BP1 TOMM40 MAP2 AGAP4 CATSPER2
CTNNBL1 PRPS1 GLYATL3 AMY2B C16orf78 ANKRD36 PIK3C3 VARS2 ARHGAP24 SYT14 NAV1 MAP4K4 LUZP2 HLCS USP53 CCDC7 FRMPD2 SLC5A12 TXNL4B FOXP2 TNFSF18 ABI3BP GPATCH2 TPM3 CRYL1
ZNF706 PLXNC1 LRRTM3 BICDL2 ROR2 SPATA6L OR52W1 HDAC3 LRRIQ1 CDC50B DTHD1 SERPINC1 TACC2 APIP MC2R CES1 DCBLD2 BLTP1 ENOX2 CNOT10 SYBU C6orf62 FAM135A CDKAL1 SPATS2L
TECTB ESR1 HAPLN2 DRICH1 CXorf66 SLC12A8 PHOX2B DEDD TBC1D4 QTGAL RO60 ZIC5 CFAP418 ASB15 CACNA1D TRPM3 PPP6R3 NRG1 TUBA1C ASCC1 UNC5D TCP1 ANKLE2 DDIT4L SYTL2
CCT8 KRT35 PITPNB ZNF827 KANK1 TBC1D20 CHAMP1 GOLGA8R DICER1 HGS STXBP3 MAP2K5 ADAMTS13 ASB12 SH2D4B ETV1 PICALM TTC39B OR2L5 AGTR1 ELL2 GPR150 MOAP1 SLA PYM1
RBFOX2 IMP4 SYNRG MCM9 AQP9 UFM1 LRRC58 ZFP1 C17orf78 CEP112 RABGAP1L OVOL1 SZT2 RAB3GAP1 APOL6 NTNG1 OR2L3 SLCO1A2 TMEM202 ABCA9 LARP7 ALKAL2 YIF1B PJVK OR4C46
ARL16 RNF31 SPN PDZRN4 SERPINI2 CCR8 SEC31A DLD VRK3 SPTBN1 PHF19 SERPINB9 TTC17 SCARB1 ITGAD SMPD2 CREB5 HDAC5 FKBP1B ABCF3 KRT71 DOCK2 RNF13 NFATC3 LDAH
HECTD1 CENPC CADPS CSNK1A1 CSMD1 DHRS7C PRPS1L1 VCX3A C4orf17 ZNF728 EBP CTNNA3 TDRD5 HAGH DHX57 TYR CLCA1 MRPL18 RHCG NXN CLLU1-AS1 DBF4B CPSF4L RAB3GAP2 TMEM126A
ACSL1 PGR ASIC1 AKAP9 VCX3B TACC1 HAPLN1 NRG3 CLASP1 NEDD1 PLXDC2 PIK3C2G LPCAT2 GALNT11 WT1 DLAT GOPC KRT2 ADARB2 DNAAF11 NCF1 GPR176 ZNF718 SLC46A3 OR2D3
CRISPLD1 CD302 CDKN2C DAND5 SRI ADAMTS19 GLRX5 UCP1 MYBPC1 GAS7 GDF9 CHRNB1 MLLT3 CALCRL GLI2 KCTD9 TAS2R8 HMMR SELL PDCD7 ZNF384 ANKAR IMPG2 ARHGAP25 GOLGA8O
PTBP2 TNK2 SMAD1 ZC3H12C MTMR6 H2AC6 IFNA7 C6orf58 GRIP1 LILRB1 OR2L8 NEXN GLB1L3 KIF18B TMEM40 B3GNT4 DMTF1 ZGRF1 ARHGAP18 SELENOS PRSS1 ADAM10 SNX2 VPS8 RAPGEF6
SLC37A3 PRR4 ZNF655 MAP3K8 MSH2 SLC24A5 CSGALNACT1 LIN28B TMOD2 H2BC5 CNTN1 HHLA1 TTLL6 MED8 NDUFA9 OSBPL5 ANKS6 DPP4 CEP170 NIT1 KIAA0319 ALMS1 DNAAF9 JHY ADAM7
RALGAPB CRNN PCDHGC4 OR11L1 H1-5 NUDCD2 RBM46 TBC1D5 KIF26B NPY1R CPLX4 UBA6 MYH1 SPATA17 DIRAS3 ACKR4 MTOR GRAP2 DPP6 ELK4 SLCO1B3 OR2L2 SLC25A26 ZNF638 OSTC
CPQ TBR1 KBTBD11 BCLAF1 MMP20 LUC7L2 CATIP ATG4A VMA22 NAP1L2

Transcription factor: ALX3 (ALX homeobox 3)
